cholesterol binding (GO:0015485)
Caenorhabditis elegans, WormEnrichr library GO Molecular Function GeneRIF

Set type: genes linked to the term through PubMed papers that mention both

Genes (15):
- cblc-1 (MMACHC-like protein)
- daf-16 (Forkhead box protein O)
- daf-2 (Insulin-like receptor subunit beta;Protein kinase domain-containing protein;receptor protein-tyrosine kinase)
- epn-1 (ENTH domain-containing protein)
- lrp-1 (Low-density lipoprotein receptor-related protein)
- mec-10 (Degenerin mec-10)
- mec-2 (Band 7 domain-containing protein;Mechanosensory protein 2)
- mec-4 (Degenerin mec-4)
- mec-6 (Mechanosensory abnormality protein 6)
- nap-1 (Nucleosome assembly protein 1-like 1)
- nduf-7 (putative NADH dehydrogenase)
- sbp-1 (Processed sterol regulatory element binding protein sbp-1)
- strm-1 (Sterol 4-C-methyltransferase strm-1)
- sur-7 (SUppressor of activated let-60 Ras)
- tbc-2 (PH domain-containing protein)
